nab1b
Danio rerio, FishEnrichr library GO Biological Process 2018

Set type: genes annotated to a Gene Ontology biological process

Genes (46):
carm1, eif4e1b, etsrp, fev, fli1rs, foxi1, gata6, gpbp1l1, hif1ab, hif1al, kdm3b, lef1, LOC103911751, LOC563292, myod1, nab1a, nod2, nr1d2a, nup107, nup35, pdgfba, pogza, prdm5, prmt8b, pspc1,
rest, sfpq, si:ch211-212k18, si:ch211-261d7, si:ch73-63e15, sox11a, sox11b, sox21a, sox21b, sox32, sox4a, sox4b, suz12a, suz12b, tfap2a, thraa, thrb, usp13, zbtb4, znf143a, znf296
